Phenotype: decreased circulating interleukin-12 level
Species: Mus musculus
Database: Mouse Genome Informatics, Mammalian Phenotype annotations of single-gene genotypes
Description: reduction in the amount in the blood of a heterodimeric cytokine that plays a role in innate and adaptive immune responses; it is produced by dendritic cells, macrophages and a variety of other immune cells and plays a role in the stimulation of interferon-gamma production by T-cells and natural killer cells
Identifier: MP:0008618
Synonyms: decreased circulating cytotoxic lymphocyte maturation factor level; decreased circulating IL-12 level; decreased circulating IL-12 p70 level; decreased circulating IL12 level; decreased circulating interleukin-12 p70 level; decreased circulating natural killer cell stimulatory factor level
Parent terms: is a abnormal circulating interleukin-12 level; is a decreased circulating interleukin level
Child terms with annotated genes: decreased circulating interleukin-12b level (11)

Genes whose perturbation gives this phenotype (11):
- Cebpb (CCAAT/enhancer binding protein beta): Cebpb<tm1Vpo>/Cebpb<tm1Vpo> PMID:7744000
- 1700016L21Rik (RIKEN cDNA 1700016L21 gene): 1700016L21Rik<Tg(Itgax-HBEGF/EGFP)57Lan>/0 PMID:15644449
- Klra17 (killer cell lectin-like receptor, subfamily A, member 17): Klra17<tm1.1Apma>/Klra17<tm1.1Apma> PMID:19075287
- Il6 (interleukin 6): Il6<tm1Poli>/Il6<tm1Poli> PMID:8666893
- Trpm2 (transient receptor potential cation channel, subfamily M, member 2): Trpm2<tm1.1Alp>/Trpm2<tm1.1Alp> PMID:21709234
- Flt3 (FMS-like tyrosine kinase 3): Flt3<m1Btlr>/Flt3<m1Btlr> PMID:20457904
- Npy1r (neuropeptide Y receptor Y1): Npy1r<tm1.1Wpg>/Npy1r<tm1.1Wpg> PMID:16330815
- Il22 (interleukin 22): Il22<tm1.1Lex>/Il22<tm1.1Lex> PMID:22038916
- Ifngr1 (interferon gamma receptor 1): Ifngr1<tm1.1Rost>/Ifngr1<tm1.1Rost> PMID:19734231; Ifngr1<tm1Agt>/Ifngr1<tm1Agt> PMID:19734231
- Apba3 (amyloid beta precursor protein binding family A member 3): Apba3<tm1.2Ski>/Apba3<tm1.2Ski> PMID:21778228
- Il12a (interleukin 12a): Il12a<tm1Cab>/Il12a<tm1Cab> PMID:10209048

Further genes annotated to more specific terms (9):
AW112010, Ifit2, Irf5, Myd88, Nlrp3, Peli1, Siglech, Ticam1, Unc93b1
